superoxide metabolic process
Danio rerio, Gene Ontology annotations

The chemical reactions and pathways involving superoxide, the superoxide anion O2- (superoxide free radical), or any compound containing this species.

Identifier: GO:0006801
Synonyms: oxygen free radical metabolic process; oxygen free radical metabolism; superoxide free radical metabolic process; superoxide free radical metabolism; superoxide metabolism
Parent terms: is a reactive oxygen species metabolic process
Child terms with annotated genes: removal of superoxide radicals (6); superoxide anion generation (4)
Aspect: biological process
Evidence codes: IBA biological aspect of ancestor; IEA electronic annotation; ISS sequence or structural similarity

Genes annotated directly (2):
- cyb5r4 (cytochrome b5 reductase 4): involved in, IBA
- sh3pxd2aa (SH3 and PX domains 2Aa): involved in, ISS

Genes annotated directly: involved in, IEA (5):
- sod1 (superoxide dismutase 1, soluble)
- nox4 (NADPH oxidase 4)
- si:dkey-16m19.1
- sod3b (superoxide dismutase 3, extracellular b)
- ccs (copper chaperone for superoxide dismutase)

Shown not to apply (1):
- nrros (negative regulator of reactive oxygen species): involved in, ISS

Further genes annotated to more specific terms (7):
- cygb1 (cytoglobin 1)
- cygb2 (cytoglobin 2)
- mb (myoglobin)
- ncf4 (neutrophil cytosolic factor 4)
- nox5 (NADPH oxidase, EF-hand calcium binding domain 5)
- noxo1b (NADPH oxidase organizer 1b)
- prdx1 (peroxiredoxin 1)
